Compound: rimonabant
Species: Homo sapiens
Database: DrugCentral

Targets (6):
- ACHE (acetylcholinesterase (Yt blood group)): pIC50 4.6; enzyme
- CNR1 (cannabinoid receptor 1): antagonist; mechanism of action; pKi 9.72; gpcr
- CNR2 (cannabinoid receptor 2): pKi 8.96; gpcr
- GPR18 (G protein-coupled receptor 18): pIC50 5; gpcr
- GPR55 (G protein-coupled receptor 55): pEC50 5.7; gpcr
- KCNH2 (potassium voltage-gated channel subfamily H member 2): pIC50 5.55; ion channel
